basal cell carcinoma
Rattus norvegicus, Rat Genome Database disease ontology annotations

A skin carcinoma affecting basal cells.

Identifier: DOID:2513
Synonyms: Basal Cell Cancer; basal cell cancers; basal cell carcinoma of skin; basal cell carcinomas; basal cell epithelioma; Basal Cell Epitheliomas
Parent terms: is a skin carcinoma; is a Basal Cell Neoplasms
Child terms with annotated genes: basaloid squamous cell carcinoma (1); Multiple Basal Cell Carcinoma (9)
Evidence codes: ISO sequence orthology; ISS sequence or structural similarity

Genes annotated directly (154):
- Abi3bp (ABI family member 3 binding protein): ISO from CTD PMID:36428691
- Acaa2: ISO from CTD PMID:36428691
- Acadl: ISO from CTD PMID:36428691
- Adam23: ISO from CTD PMID:36428691
- Alcam: ISO from CTD PMID:36428691
- Alyref: ISO from CTD PMID:36428691
- Arid5b: ISO from CTD PMID:36428691
- Arpc1b: ISO from CTD PMID:36428691
- Asip: ISO from CTD PMID:18488027
- Atf2: ISO from CTD PMID:36428691
- Atp5pb: ISO from CTD PMID:36428691
- Bap1: ISO PMID:25080371; ISO from CTD PMID:26719535
- Basp1: ISO from CTD PMID:36428691
- Bnc2: ISO from CTD PMID:36428691
- C1qa: ISO from CTD PMID:36428691
- C1qtnf1: ISO from CTD PMID:36428691
- Cav1: ISO from CTD PMID:36428691
- Ccdc152: ISO from CTD PMID:36428691
- Ccnh (cyclin H): ISO from ClinVar PMID:15574420
- Chchd7: ISO from CTD PMID:36428691
- Chd3: ISO from CTD PMID:36428691
- Chek2: ISO from ClinVar PMID:10617473
- Chga: ISO from CTD PMID:36428691
- Clptm1l: ISO from CTD PMID:19151717
- Coa3: ISO from CTD PMID:36428691
- Coa7: ISO from CTD PMID:36428691
- Creb5: ISO from CTD PMID:36428691
- Crnkl1: ISO PMID:23774526
- Cspg4 (chondroitin sulfate proteoglycan 4): ISO from CTD PMID:36428691
- Ctcf: ISO PMID:27974201
- Ctla4: susceptibility, ISO PMID:19622768
- Dclre1a: ISO from CTD PMID:36428691
- Dcp1b: ISO from CTD PMID:36428691
- Dhx15: ISO from CTD PMID:36428691
- Dio2: ISO from CTD PMID:36428691
- Dsc2: ISO from CTD PMID:36428691
- Dusp10: ISO from CTD PMID:36428691
- Edn1: ISO from CTD PMID:36428691
- Elk3: ISO from CTD PMID:36428691
- Erbb2: ISO from CTD PMID:26950094
- Fam234a: ISO from CTD PMID:36428691
- Farp1: ISO from CTD PMID:36428691
- Fbxw7: ISO from CTD PMID:26950094
- Fmo2: ISO from CTD PMID:36428691
- Fnbp1l: ISO from CTD PMID:36428691
- Fscn1: ISO from CTD PMID:36428691
- Galnt15: ISO from CTD PMID:36428691
- Gjb6: ISO from CTD PMID:36428691
- Gli2: ISO from CTD PMID:10700170
- Gpx8: ISO from CTD PMID:36428691
- Grm5: ISO from CTD PMID:36428691
- Gtf2i: ISO from CTD PMID:36428691
- Hhip: ISO PMID:15024045 | treatment, ISO PMID:15024045
- Ift88: ISO from CTD PMID:36428691
- Igf2bp1: ISO from CTD PMID:36428691
- Igf2bp2: ISO from CTD PMID:36428691
- Il6: ISO from CTD PMID:22108589
- Inpp4a: ISO from CTD PMID:36428691
- Irs4: ISO from CTD PMID:36428691
- Irx1: ISO from CTD PMID:36428691
- Jun (Jun proto-oncogene, AP-1 transcription factor subunit): ISO from CTD PMID:36428691
- Krt17: ISO from CTD PMID:20871598
- Krt5: ISO from CTD PMID:19578363
- Lats1: ISO from CTD PMID:26950094
- Lef1 (lymphoid enhancer binding factor 1): ISO from CTD PMID:36428691
- Lgr5: ISO from CTD PMID:36428691
- Litaf: ISO from CTD PMID:36428691
- Lman1: ISO from CTD PMID:36428691
- Lpl: ISO from CTD PMID:36428691
- Lrig3: ISO from CTD PMID:36428691
- Lrrcc1: ISO from CTD PMID:36428691
- Ltbp1 (latent transforming growth factor beta binding protein 1): ISO from CTD PMID:36428691
- Marcksl1: ISO from CTD PMID:36428691
- Mc1r: ISO from CTD PMID:18539553
- Mex3a: ISO from CTD PMID:36428691
- Mgat5: ISO from CTD PMID:36428691
- Mmp11: ISO from CTD PMID:36428691
- Mpped1: ISO from CTD PMID:36428691
- Mycn: ISO from CTD PMID:26950094
- Myh9: ISO from CTD PMID:36428691
- Nnmt: ISO from CTD PMID:36428691
- Nodal: ISO from ClinVar PMID:25741868
- Nudcd1: ISO from CTD PMID:36428691
- Nxn: ISO from CTD PMID:36428691
- Oca2: susceptibility, ISO PMID:19384953; ISO PMID:21270109
- Ogg1: ISO PMID:22436579
- Oscp1: ISO from CTD PMID:36428691
- Palm: ISO from CTD PMID:36428691
- Pax6: ISO from ClinVar
- Peli2: ISO from CTD PMID:36428691
- Pik3ca: ISO from CTD PMID:26950094
- Plag1: ISO from CTD PMID:36428691
- Pnma1 (PNMA family member 1): ISO from CTD PMID:36428691
- Polh: ISO from ClinVar
- Ppp6c: ISO from CTD PMID:26950094
- Procr: ISO from CTD PMID:36428691
- Ptch1: ISO from OMIM; ISO from ClinVar PMID:11231326; ISO from ClinVar PMID:11941477; 3 more | disease progression, ISO PMID:10504535
- Ptch2: ISO from OMIM; ISO from ClinVar PMID:17576681; ISO from CTD PMID:36428691
- Ptpn14: ISO from CTD PMID:26950094
- Pycr2: ISO from CTD PMID:36428691
- Rab28: ISO from CTD PMID:36428691
- Rac3: ISO from CTD PMID:36428691
- Rasa1: ISO from CTD; ISO from OMIM; ISO from ClinVar PMID:15574420; 2 more
- Rb1: ISO from CTD PMID:26950094
- Rbp1: ISO from CTD PMID:36428691
- Rgcc: ISO from CTD PMID:36428691
- Rock1: ISO from CTD PMID:36428691
- Rpe65 (retinoid isomerohydrolase RPE65): ISO PMID:16181461
- Runx1t1: ISO from CTD PMID:36428691
- Scamp5 (secretory carrier membrane protein 5): ISO from CTD PMID:36428691
- Setbp1: ISO from CTD PMID:36428691
- Sh3bp4: ISO from CTD PMID:36428691
- Shh: ISO PMID:23284750
- Shox2: ISO from CTD PMID:36428691
- Slc38a12 (solute carrier family 38 member 12): ISO from CTD PMID:36428691
- Slc45a2: ISO from CTD PMID:19578363
- Slc7a2: ISO from CTD PMID:36428691
- Slc9d1: ISO from CTD PMID:36428691
- Slco2a1: ISO from CTD PMID:36428691
- Smo: ISO from OMIM; ISO from ClinVar PMID:24651015; ISO from CTD PMID:26950094; 1 more | disease progression, ISO PMID:10504535
- Snora75: ISO from CTD PMID:36428691
- Sobp (sine oculis binding protein homolog): ISO from CTD PMID:36428691
- Sox18: ISO from CTD PMID:36428691
- Sox4: ISO from CTD PMID:36428691
- Spon2: ISO from CTD PMID:36428691
- Srgap1: ISO from CTD PMID:36428691
- Ssr3: ISO from CTD PMID:36428691
- Stmn1: ISO from CTD PMID:36428691
- Sufu: ISO from CTD PMID:26950094
- Synj1: ISO from CTD PMID:36428691
- Tbx1: ISO from CTD PMID:36428691
- Tert: ISO from CTD PMID:19151717
- Tgfb2: ISO from CTD PMID:36428691
- Tgs1: ISO from CTD PMID:36428691
- Tm4sf1: ISO from CTD PMID:36428691
- Tmem170a (transmembrane protein 170A): ISO from CTD PMID:36428691
- Tmem176b: ISO from CTD PMID:36428691
- Tmem19: ISO from CTD PMID:36428691
- Tmem217: ISO from CTD PMID:36428691
- Tp53: ISO from OMIM; ISO from ClinVar PMID:10229196; ISO from ClinVar PMID:10411893; 6 more
- Tril (TLR4 interactor with leucine-rich repeats): ISO from CTD PMID:36428691
- Tuba1a: ISO from CTD PMID:36428691
- Tyr: ISO from CTD PMID:18488027
- Ubac2: ISO from CTD PMID:36428691
- Ust: ISO from CTD PMID:36428691
- Vash2: ISO from CTD PMID:36428691
- Vcan: ISO from CTD PMID:36428691
- Vdr (vitamin D receptor): ISO PMID:15077124; ISO PMID:22213323
- Vps37d: ISO from CTD PMID:36428691
- Whr1: ISO from CTD PMID:26950094
- Xpa: ISO from ClinVar; ISO from CTD PMID:17687452
- Xrcc3: ISO from CTD PMID:16501254
- Xrcc5: ISO PMID:16497868
- Xrcc6: ISO PMID:16497868

Shown not to apply (1):
- Ogg1 : no association, ISO PMID:15466987

Further genes annotated to more specific terms (3):
Wbp1l, Pth, Gli1
